Organism: Homo sapiens
Source: ChEA3, ENCODE ChIP-seq library
Content: genes bound by the factor in one ENCODE ChIP-seq experiment

Putative targets (2179):
PPP6C, MOXD1, HIVEP3, SOAT1, HSPA4L, YTHDC2, POLR3B, ZNF425, SP110, IRAG1-AS1, CREBBP, PHAX, MARVELD2, VTI1A, PCDHGC3, SLC22A17, XPR1, PRR14, BIRC2, KRT20, RORA, CLDN1, NRIP2, VTN, ISOC1,
STEAP2, ID2, MSL1, EIF2D, CD200, TMEM134, ALAD, BRD7, CRYBB2P1, TRMT11, DBNDD1, PSMD8, SERPINB1, STAG1, NFE2, CETN4P, SNX16, DNLZ, RMDN1, RPL24, HECTD2, ZCCHC9, CAMLG, IBA57, PTPRE,
LIN7B, TTPAL, FSD1L, MSN, EML3, CDKN2B-AS1, STARD8, TBL2, CGRRF1, NR2C1, SPEF1, BLOC1S5, MIEN1, ZNF883, OMA1, ZNF8, PSMB5, TDRKH, MAP2K1, ACTA2, COQ10B, SPOCK1, ANKRD31, ZNF337, PRECSIT,
CLTB, DYNLL1, ZNF133, ZNF783, TSEN2, TMX1, TOMM22, ASNS, EEF2K, SH3RF1, EID2B, WDFY3-AS2, DHRS13, FTO, IQGAP2, ST6GALNAC2, PCDHA2, MIR23A, BNC2, QDPR, MIR636, SH3PXD2A, TMEM221, SGPL1, GUSBP1,
BMPER, LRWD1, ACTL8, PDLIM1, JMY, RARS1, MTIF2, BOLL, USP4, MAPK1, RPL7L1, ATXN3, CCDC144NL, SPRYD7, KCNS1, STAM2, TLE3, DYNLT5, TMEM51, CEBPB, THOC5, NUP62, FIBP, RBM34, CCBE1,
MDP1, CLGN, TYW3, SNHG7, DDX20, TCN2, ACBD7, INTS3, TBC1D25, SLC37A4, PIGB, UBA6, EIF2B4, CD80, FADS1, UBXN2B, ZNF346, PKIG, NDUFA6, KITLG, PCDHA6, MICAL1, MTMR6, H4C5, RSBN1L,
PF4V1, DNAJC11, POLDIP3, HNRNPA2B1, TBPL1, SNAR-G2, SEMA3G, WDR70, MAU2, ENDOG, RNF7, FAM193B, TPGS2, MME, MDFIC, SYNM, EXOSC6, PDE4A, ROR1, BRIX1, CRTC3, CALHM5, PAIP2, COPS8, RAPGEF3,
COQ10A, ZCCHC4, COQ2, MBD2, ZNF607, GOT2, VCF1, JADE2, PPIL6, ESPL1, ARPC3, SLC48A1, RPS15, BLM, IRAK4, LBX2, MICU2, TAB1, WRAP73, RNF224, POLM, GTF2H2C_2, GYS1, RNF141, RHOC,
EPB41L2, IL1RAP, PARL, GPR156, CRACR2A, DPH7, TAMM41, GNB1L, ZNF815P, COG6, GNAS-AS1, SNAR-G1, ZCCHC8, EXPH5, GRAMD1C, ZNF268, VCF2, BEND3, INSIG2, POLR3A, ZNF578, SRGAP3, ATE1, ITPK1, SLC2A11,
MINDY2, MIR1915, TNS1, MYSM1, ZNF786, IRF1, RIDA, MAT2B, EPHA1, LIMK2, CATSPER4, DGKD, PARM1, TSSK3, NCKAP1, PRKAA1, PPM1K, PPT1, FAM171B, SPATS2L, SEPTIN2, BORCS5, FAM225B, LRRTM3, GOLM1,
N4BP2, NSUN6, ITPR1, EPHB1, PCDHB13, FANCI, ANKRD20A5P, NTRK2, ZC3H12C, SPOPL, C1QL4, CWF19L2, IGBP1, DTWD2, ZNF419, IRAK2, TXLNB, FHIP2A, KIF9-AS1, NME1, EIF4EBP3, RGPD5, FBXO46, PKN3, ALKBH4,
HMGB3P1, GUCY2EP, PRR16, LOH12CR2, TTC39B, ZNF746, SRSF9, ZNF354B, TGM2, NSMCE1, SLC25A44, UBAC2, SRSF10, CLUHP3, SLC30A5, ALKBH2, KIFBP, EPS8, NDUFB10, PPIF, SNORD1C, SLC25A22, MUS81, SMTNL2, SLC39A1,
MTMR9, CNNM4, SCO2, HPD, SNORD52, RBM45, XTBD1, PIGC, CAD, CNNM3, DUSP11, ADSS2, NXN, KIF21A, GBA1LP, MIR449C, FRG1BP, TMEM44, PPM1F, ZRANB2, TPH2, SDHD, RASGRP3, IFT81, TOMM20L,
CASK, MYO1B, TFAM, PALM3, PES1, DLC1, AMIGO3, HAX1, ZFAND4, FBXL9P, PTGR2, CSTF3, ANKS6, ENTPD4, PXYLP1, BCL2L1, MRPS17, ECE2, LIN7C, CAPN1, ZSCAN21, SLC35B4, TEX261, PEX1, NFATC2,
FAM111A, ALG10, SNORD115-47, MBTPS2, KCNF1, SNX19, STK39, CYRIB, SRP9, TPM1, NOP10, GDE1, GRSF1, NLRX1, CCNJ, GGACT, TLCD5, MAPK14, SNORD50B, MRPL39, AHCY, MAN2C1, XYLB, ARPC1A, BCAT2,
ELOF1, MYC, PCDHA13, SPECC1L, CPNE4, ZSCAN12, TLCD1, FXN, ZNF829, ADD2, MAPK8IP3, RHCG, GGNBP1, MIR2277, SOCS2, SAE1, ARMC5, PARP1, STX16-NPEPL1, RBM17, AMN1, UTP23, RPL23A, COMTD1, NOXA1,
BBS5, ZNF256, C2CD4A, BACH2, SELENOT, ATXN7L3B, ZNF282, PFDN4, PARP3, MTDH, NFKBIL1, CMPK1, TRIM14, PCBD2, TMED3, KIZ, CYP7B1, DCTN1, ATP6V1D, NUP205, MRPL55, ABHD5, NHLRC4, MED4, TEN1-CDK3,
HMGN3, NUCB1, SNHG20, SLC44A3, NOTUM, METTL2A, RBM15B, ACKR3, DPYSL3, STX16, MCCC1, SNORA52, GPRC5A, COX15, PINK1, CIB2, OXTR, MYCBPAP, CTR9, ADGRL2, ASB6, DDOST, CAB39, BLOC1S2, ZDHHC1,
CALCRL, LEO1, ADAMTS1, RPP14, DTD1, TMEM179B, PCDHB18P, FOXN2, RAD51C, ABCA17P, LDB1, MIF4GD, MELTF-AS1, GDPD1, ABCD4, PON3, NCKIPSD, ERMP1, NEFL, JAK2, SMPD2, DMAC2, CENPA, OGFRL1, GPSM2,
COIL, HACE1, ZNF670-ZNF695, HINT1, ZDHHC16, PPME1, CASP10, SMYD3, SRSF3, PLCB3, SCG2, LRRC8C-DT, NPR1, ADCY1, KRIT1, IGF1, SLC25A51, GGT7, H2BC15, ARHGAP11A, IFT46, MORF4L2, MIPEP, MMP19, FYTTD1,
FAM8A1, TMEM131L, TYSND1, REXO2, TTLL4, MYO18A, NAA80, GOLPH3, UBOX5, PAG1, ZBED11, FUCA1, NOMO1, ZNF34, PDS5B, COL8A2, NIPSNAP2, LSM11, CSK, PIH1D2, PIR, ANGPTL2, TRIM47, MICAL3, ATG16L1,
CCDC69, TNFRSF14, KIAA1328, MCM3, CEBPA, CCDC59, NUDT17, POU2F1, ATXN1, CCDC7, GEM, CCZ1B, STOML1, RIT1, SRRT, SH3GLB1, NELFA, OCRL, FASN, CISD3, LCN10, DYNLT2, PCDHB7, FBXO4, LSM4,
TCHP, GRIN2C, TMED8, DDHD2, KRI1, TAF12, ST3GAL5, BTBD18, FUZ, FBXO34, FAM131C, BECN1, PBLD, ZNF280C, TEF, U2SURP, VPS8, HIF1AN, OVCA2, SMPDL3B, FCHO2, ZNF354A, HS1BP3, WFDC10A, UBFD1,
ANKRD18DP, THSD1P1, FXR2, CENPF, CDC42SE1, SLC16A14, ATXN7L1, GSTA4, C1R, ARMCX5-GPRASP2, PLPP6, C1S, MRPL17, SDHAP3, CCDC149, UBE2L6, DAPK3, ZNF620, PIGW, ASAH1, TAF1B, PHLDA1, PDCL3, ITM2C, SH3GL1,
MB21D2, TRAPPC5, STX3, EPRS1, LRRC59, MYOF, PSMD11, TMEM33, CLDN6, GRK4, ALDH3A2, CPE, AP4E1, HMGN4, SEMA3C, NDUFB3, CXCL2, FAM199X, CIAO3, DCC, SSR3, CEP135, HEATR5A, RNF216P1, LRRC71,
PRPF18, FAM43A, PKN2, CLCF1, TGFBR2, PAICS, NIBAN2, NOM1, TCTN3, AMDHD1, FNTB, ZNF184, F10, GATA4, SNRPE, GPR37L1, VPS25, PTPN18, ODAD4, COBLL1, GOLIM4, CASTOR3P, HMOX2, TRIM61, HYKK,
TMEM120A, MAST1, RPS20, COG8, GUCY1B1, DBIL5P, UBE2O, PFKFB2, MRPS33, P4HA3, SVIL, AKAP12, PPARG, UNC5B, CHAC2, EMID1, EIF1B, SCARNA2, MYH7B, SPATA2L, SLC38A11, SNX3, HSPH1, ZNF219, ZNF502,
PCDHB5, SDC1, AADAT, CDK17, PIK3IP1, TRAF6, CCNT1, CFAP251, AQP10, SLC36A1, ARL8B, STX8, RFC2, MAP3K6, FBXO42, TM7SF3, BMPR1B, RAPGEF6, PIGO, NDUFAF4, UQCRQ, PRELID1, ZNF3, DET1, TARS2,
CEP120, NCOA4, ANP32B, SLC35B2, FGFBP2, CES3, SLITRK6, DOCK6, FBXO6, PRR23B, THUMPD3, IRF9, LIN37, SRXN1, TMBIM6, HINT3, FBXL7, MAPT, ATP6V0E2, GUK1, GTF2H2C, IFT74, CDH11, KMT2E-AS1, LTB4R,
PCDHGA2, ZFP64, TRPC4AP, MN1, PTGS2, ZNF600, NOL9, SHTN1, ADAMTS9, TRIB2, PPP1R12A, HMOX1, FGFR4, AAMP, UBL7, CREB3L4, POLR2D, TFPI, ZNF384, TRA2B, FRMD4B, HECW2, SNHG11, TUBE1, GYG1,
CHD9, SPEF2, CAVIN2, HSD3B7, ELOVL7, SEMA3A, SLC4A9, TNS3, ZC4H2, SLC50A1, BOLA3-DT, TWSG1, LMNB1, SIKE1, SPECC1, GREB1L, UBE2Q2P1, LMNB2, MIR130A, ASB8, HCG11, TGFBI, HDDC3, VIRMA, BIRC3,
AFF1, FAM171A2, ZBBX, SEMA6A, KCNV1, MED17, TMEM242, DDX47, PCSK5, MRPS2, CDS2, HBQ1, NBL1, UNC13B, PALM2AKAP2, ICE2, GSTP1, LMTK2, CTPS1, MAP6D1, NCOA3, GLIPR1L1, SH3BGRL3, TMEM184C, HDAC11,
MRPL58, VPS50, MYO1D, EXOG, CLCN3, NUP43, ZC3H13, RAD51D, RSAD1, RAB11A, STEAP1B, MTCH2, RRP8, DOC2GP, TMTC2, TTYH1, ELMOD1, CAMK2D, FBXO7, TBC1D19, MALL, RPL5, NOB1, SLC37A2, PPOX,
RAB3IP, NDST3, MAN2A1, AGO1, ASF1A, TONSL, TNR, ARPC4-TTLL3, CHCHD5, SYS1, TRIM59, KAT5, TSPAN6, CRISPLD1, LPGAT1, PMPCB, GPHA2, TIAM1, FAF1, MMAA, SKA3, NFS1, ACAT1, PDZD9, MIR152,
GSS, UBE2N, CCDC6, DNAAF11, BNIP1, RCAN2, NPY1R, CAPZA2, HLCS, CIDEB, RPL38, PRTFDC1, P4HTM, PPP1R9A, SLC38A4, POLR2J4, STIP1, EHD2, ZNF79, ZBTB45, TPPP3, BARX2, DDX46, ZEB2, MDC1,
CELF5, FYN, TUBGCP5, LXN, PTP4A1, THYN1, ABCC10, ARL2, AKR1B1, PCDHB12, KCNK5, ERP29, ZNF83, PDRG1, CDH9, ZNF114, CELF1, SMARCC2, EPDR1, NEURL3, POFUT1, RSPH3, CLU, SLC35B1, PRSS50,
UBASH3B, QRICH1, NTS, PHTF2, WIF1, TTC13, PCGF5, ZNF568, ANO3, MIR3939, BTBD8, PRIMPOL, RRS1, DNM1L, IER2, RPL36A, MND1, DEF8, ANKRD44, PANK2, PARVA, CCND1, HCG25, ANKRD52, RRP1,
GALNT14, ATP5ME, BACE1, VPS4A, APBB2, MGAT4C, STAG2, OS9, NUDT3, GLTP, HSPA2, MAP3K12, SHOC2, CATSPERT, PCNA, ATP6V1G1, JADE1, PPP1R37, CADM1, MED12L, ATP6V0B, NCOR1, SCN2A, ARHGAP22, RFFL,
ZC3HAV1, PSMG2, TMEM272, GALT, NIPA2, TPR, PKNOX2, GALNT16, KMT2E, PDCD11, PAFAH2, FLNB, ZNHIT6, RGS20, CARM1, BLOC1S4, TRIP4, SWAP70, DHRS7, VPS36, LINC00240, DPP9, SNAI1, DIAPH2, UQCRC1,
PSMA3, SLC25A38, MED23, ATP6V1G2, DCP1B, LRRC42, CLXN, CCNYL1, GGA2, UBR2, TOMM7, BAG1, SULF2, KRTCAP2, PIGH, MAPKBP1, ATN1, PHKG1, SYCE3, SDC2, GRIA4, RNF152, SIRT7, CRBN, BOD1L1,
ASAP3, PCNX1, RPIA, EXT2, PTK2, TMEM106A, CNN3, AARS2, ERCC6L2-AS1, CPSF1, ANAPC7, MARCHF7, SPRYD4, DRG2, CREG2, APBB1, HIVEP2, GMPS, CD8A, NCSTN, ZNF576, HACL1, TMC7, BBS10, INPP5E,
TCAF1, SAMHD1, NAPB, ADPRS, CCPG1, RPL27A, TBC1D20, UBE3D, FASTKD5, IZUMO4, IFFO1, LRRC20, TSPAN16, ADM, LMO1, YTHDF2, COL6A4P1, GAB1, SEMA5B, HOMER3, ST13, U2AF1, PRPF40B, TPST1, SNX17,
CSDE1, RPLP0, DIP2B, NEDD4, CPT2, SCO1, ZNF814, NME1-NME2, TRAPPC6B, NOL7, SHMT2, CARD8-AS1, MPP2, ALG6, GSTM4, DNM1, NR4A3, KAT2B, RASGRP1, MACROH2A2, TIMM8B, RHOT1, SNRPD1, PAK6, B3GLCT,
BRMS1, SNORD42B, GRIK4, DENR, FBXW5, GAA, ZNF433, MLLT10P1, PPA2, GPRC5B, MAP7, CXCL3, ABCE1, EID2, KNL1, CSPP1, MAPK1IP1L, POFUT3, ZDHHC6, ALPL, TLR6, ACTR6, ANTXR1, CDCA8, PLEKHH3,
STAU2, RWDD4, GPCPD1, PCDHB10, NDUFC2, EHD1, KCTD18, TBX21, C1RL, NBEA, ZNF197, INO80D, RP9, KCTD6, UBE2Z, RBM48, PGGT1B, HIBCH, ZNF212, GPKOW, ZC3H7A, MTERF1, BACE2, SLC39A3, PDGFRL,
STK4, DIRC3, SPG11, KIF20B, MOGS, MRPL48, RCHY1, SUMF2, GLUD2, TNIP3, RTN3, NUS1, RAF1, TDRD7, ZNF362, NDUFB7, SARAF, PRKAB2, FGL2, SMG7, NFU1, SPATS2, ACP2, PCDHAC1, SLC25A4,
TMEM208, UBAC1, EMC9, DPY19L1, MLLT11, H2AC25, ABCA15P, IARS1, ZNF555, BBS12, THAP2, PSMD5, EP400, RHOT2, RSF1, SRSF4, KLHL3, NDUFAB1, CCDC88A, BUB3, TADA2B, PRKCA, PLA2G3, UBAP1, IER3IP1,
SEC14L1, SAAL1, PXDNL, PSD3, ZNF512, SNORD111B, DAZAP2, ABCB7, HSF2, N4BP1, RP9P, SGCD, EDN1, PARP14, TP53, DPP8, NOCT, F2R, AGFG1, POLR2F, SETBP1, PAK1, RGS9, TUFM, EXTL3,
LRRC36, MRM1, NOL11, SETDB1, DHX8, FBXL13, PUDP, MAT1A, COG2, ANKFY1, TMEM150A, NHEJ1, PRDM1, ROMO1, LIX1, FTSJ3, NTHL1, ZNF697, NID1, FAM225A, RNF39, ZNF138, GALNT4, USP15, TRIM3,
TUBBP5, GRPR, RSL24D1, CEP57L1, MOB3B, DDX52, RAX, AAAS, MRGPRF, ERICH6, CTSC, EHD3, GPR160, MIR4729, SLC26A6, IER5L, NFKBIA, MYBBP1A, NXPH3, TMED1, PUS7L, ETS2, TADA1, MAMLD1, GAS2,
WDR27, RNF135, RPS4X, IFI35, PFDN5, RNF123, RAB2B, RHOJ, ZNF638, SLC31A2, ZNF611, PCDHGB7, HNRNPUL1, ZNF585A, AMFR, C1QBP, NLE1, LMBR1L, KYNU, TNFRSF10B, CYB561D1, VGLL2, NIPAL3, PRKAG1, SREK1IP1,
SNAPC5, CAV1, LAMC3, GPATCH2, HSD17B12, CALB2, HSBP1L1, FAM47E-STBD1, GNAS, BLOC1S5-TXNDC5, SPAST, MAP3K20, INKA2, TMEM135, PCDHA3, EIF5B, SETD1A, MREG, LINC00482, PLXNB3, H3C2, LPIN1, RNF144A, LRRC75B, RPL10A,
LINC00254, CCDC90B, MRPL40, DYNC2H1, BPGM, SLC35G2, WBP2, GFM1, SERPINB9, ESS2, CAMTA2, RUBCN, NABP2, ACYP2, GATAD1, MOB3A, RUFY2, CENATAC, MZT2B, ECHDC2, FITM2, BANK1, ODAD3, LRRC4C, UTP25,
DCUN1D4, ZBTB33, SV2B, FAM161B, RAB14, RPS3A, BAIAP2, EPOR, LAMA2, SCARA5, ULK3, TM4SF1, ACOT11, DDX18, BCAR3, ZC3H7B, VPS18, SNORD50A, ANXA7, STARD10, SERPINI1, UNC79, AQR, ANKRD13D, CATSPERG,
ELL, OXR1, SCN3A, PPP1CB, TOR2A, ERLIN2, RABGGTA, IWS1, APOO, TFPI2, NMT2, EXOSC1, PYGO2, ARPP19, ANKRD6, SFI1, STXBP3, FA2H, TOMM6, UTP6, SECISBP2L, TMEM106C, ZNF843, ALG13, HYOU1,
PDSS2, GSTZ1, SLC6A15, REPS1, LTBR, PPIH, RNLS, LRRC8C, PABPC4, TRMT10B, LAMB2, XPO5, PCDHGA12, ATP11C, PPP1CA, ZDHHC7, REEP5, SLC25A18, CREM, HERC3, CUX1, MTMR9LP, FGF7, HAUS7, ZNF589,
RNF146, EIF1B-AS1, POP1, KCNJ11, FGFR1, API5, SCAP, SPATA20, GTF2I, GLIS3, MESTIT1, PTGER1, STAMBPL1, SIRT3, COL14A1, RADIL, APOBEC3C, ANKRD2, USP2, ULBP1, ZNF490, FOXM1, FRA10AC1, TMEM18, NEK5,
ZNF649, ARSA, LINC02389, HACL2, CHRNA7, DOP1A, TRAPPC11, ATP1A1, TBPL2, IGFBP5, GJC3, CMTR2, CUL5, TM2D3, TNFRSF21, BATF2, C2CD4B, KAT6B, SLC60A2, SLC7A11, AP4B1, RWDD3, MAP2, IL12A, POMT2,
CD82, HTR7, DHFR, THOC2, RAB12, TUBG1, KCNT1, IFI27L2, DEFB123, STAG3L4, SGTA, CDK20, SPOCD1, MYO19, ERCC6, RPL36A-HNRNPH2, KY, CDC42BPG, TIPARP-AS1, KIAA0825, GDF6, LRRC8A, SLC9A4, ATP10D, TSFM,
HSD17B6, RPL26L1, RETREG2, KCTD12, KDELR1, DNMT3A, ALKBH5, SLC14A2, HAUS6, ATP6V1F, TMEM107, RPL23AP82, CCR1, MIS18BP1, SMARCD1, AOX1, TSSK6, ZNF180, OSGEPL1, NOC3L, FGD6, APOBEC3F, SCRN2, CCZ1, RAB27B,
GTSE1, CNPY2, LENG1, HOOK2, TMCO1, CDC25B, CITED2, ZNF772, YDJC, LMBRD1, CCDC142, FBXO43, ANO6, ZNF25, POLH, ZNF594, MYO5A, VPS13D, CUTC, METAP1, PYROXD1, MRPS31, TRO, TAF13, ZNF781,
ZBTB8A, PGAM1, SIRT4, RND3, CBR4, LIN9, SUGT1P3, ATL3, VEZT, CDC73, POLR2J3, NOP14, ZDHHC5, ZBTB39, GUSBP4, HADHA, CDKN3, ZNF398, SGK1, CAPN5, UBR7, GSTM3, VEGFC, ZNF691, TMEM97,
RPL36, SNAPIN, GEMIN4, AHCYL1, LUC7L2, B3GALT4, ZNF140, ADGRG3, MARCHF5, GCHFR, SNX2, APP, CYP51A1, MS4A15, CRLF3, CNOT10, TAF1C, SLC5A10, PCDHGA11, SNX14, PSMB4, PRDX5, OSBPL7, ILF2, RPP40,
APBA3, TGDS, KIAA1671, DGAT1, TMCO6, ARL4A, ALOXE3, CDC37L1, UGP2, ARV1, PCP4, ENOSF1, GRM1, THAP8, MT1DP, ZNF605, PRAME, IPO9, GPRIN1, FAM50B, EARS2, BCRP2, WDR33, MIR4322, TMOD4,
TADA3, SVIP, MIR138-1, AGAP2-AS1, FKBP3, HIC1, UBXN4, SLC7A6OS, WRNIP1, GAPVD1, MIR197, RGPD8, DCLRE1B, DUSP12, CA13, GMFB, GNPTAB, SLC12A2, CMTM4, CSRNP3, TUBB2A, LRIF1, RPRM, SGCZ, PPP4R3B,
PELO, QSER1, DTWD1, PIGL, PIPOX, RIMS1, MMP14, HOXC10, EFHD1, FOXA3, H4C4, ADAP1, STBD1, DUSP10, CFAP58, ABR, IFT38, MIR3188, PXDC1, KCNH1, SLAIN2, TMBIM1, RBM47, NAA20, GAL3ST4,
ZNF670, ITGA6, INPP5F, RBM10, CGB2, TLR1, COPS4, PCDHA4, BRAT1, EEF1AKMT2, OSBPL6, NCBP2, RPS28, CHEK2, PTPRK, ERBB3, SNORA17A, CD274, PELI2, ARL2-SNX15, LMCD1, MIR155HG, NUDT21, NCEH1, RND1,
TESK2, C2CD3, CT62, SRRM3, ZNF765, AP2A2, PSMB7, AFMID, SRM, FBXO9, CHD1L, TBX1, CNIH1, ADAM17, TSLIG3C, TSC22D3, VPS13C, MIR1281, TMEM184A, ITGA1, PRKCH, NCAPG2, QRFP, CDKN2A, WIPF2,
HADHB, MYH10, BOLA3, GRK2, DHX34, PIGU, STARD7, FLT3LG, NDUFB11, MKNK2, H1-1, ZNF341, ZNF221, RBPJL, TRIB3, UBR3, ROR2, VPS37D, TRPT1, TMEM219, DDX6, UBA6-DT, FAM3C, ABCA3, KYAT1,
RPL11, POLR2H, CEP20, ZNF548, POM121, ATAD1, ARB2A, RERG, STIM2, ZNF674, ADCYAP1, ZNF761, PPP5C, COMMD6, RPL26, PRPF6, FAM124A, ANGPT2, MMP10, HNRNPU, CASP3, TOX4, EDAR, ANKRD46, ACER2,
ZNF593, TSNAXIP1, ATP6V0D1, PINX1, CGB1, BCAS4, TLR10, TLL2, UBE2E1, KCNJ6, SEMA3E, TUBGCP6, SLC13A5, IFITM2, HELQ, PLEKHA8P1, MFSD11, MEST, SUFU, RFT1, MDM2, NLK, FAM133B, DMAP1, CLOCK,
RSBN1, ANKIB1, DENND6B, RBM19, OPA1, RANBP9, NAT10, WWOX, RNF43, SLC35A1, MRPL34, RNF217-AS1, SORL1, MCM3AP-AS1, MZT2A, RINT1, NDUFA7, P4HA1, ARMC10, CPLANE2, CCDC63, SCAF8, MORN4, HEBP2, COL21A1,
PRSS30P, NKIRAS1, B3GALNT2, TP53I11, ACBD6, ROM1, ZNF767P, MAML2, RBBP6, GDF15, IPO13, LINC00466, F5, ACCS, RNF150, NPPC, ZNF554, B4GALNT1, ZDHHC18, KRR1, BTBD17, RHOBTB3, ARSK, FAM66C, THUMPD1,
GHITM, LIMA1, PRCD, FRS3, ANXA2P2, CLUL1, TRAM1, MIR100HG, MALAT1, RAB5B, MAP4K5, RAB1A, SSBP4, ANKRD45, ZFP36L1, LPAR1, POLR1F, AXIN1, AZI2, SLC25A48, MKNK1, NDUFA8, DRC2, NBN, ZNF22,
BAZ1B, EEA1, ALDH7A1, MNAT1, TIMCC, CATSPERD, TEX22, CLNS1A, FAM162A, TK1, PRCP, SLC19A2, PPP1R14A, WDR41, SOX13, TMX4, CAB39L, MB, ABCA2, ANKRD63, BDH2, PPARD, FNDC1, PRELP, SLC16A1,
BICRA, NSMCE4A, PDS5A, NRG2, CYP4V2, GTF2F1, PLK3, SF3A3, LRRC47, ZC3H10, MIR663A, MIR4521, UNC5C, NAE1, MIR22, MARCHF3, PTP4A2, GULP1, ECI1, SLC25A37, GSTM1, RBMXL2, CPNE3, ADCK5, RAB30,
PIH1D1, TTC7B, PCCB, ANKH, ESM1, COPZ1, SLC29A3, CASP2, TMEM116, SRF, MTFP1, PRDX3, ZNF791, EPM2A, MTHFD1L, FDX1, TPD52L1, INSYN2B, POLE2, TRPM7, NDRG1, SLF1, FBXO47, POLR3E, ILK,
ALCAM, CCDC144A, NSG2, RAB6A, SNRNP40, KHK, CASP7, FLRT3, IGF1R, GLIPR1L2, ACOT13, ADAM30, NMUR1, EXD3, ARMC12, OR2L13, GPD1, SELL, NDUFC2-KCTD14, ASNSD1, REEP4, TAFA2, PCDH15, KCTD19, ZNF148,
ERMN, NIP7, SPRY4, CSTF2, MIR1322, TXNRD1, ODAD1, SAR1B, PDGFD, INTS1, SBK2, ZNF266, MOB1B, ANKRD39, YME1L1, TIPRL, TFAP4, KHDC4, ITGB3, PLRG1, ZNF627, DENND4B, KIAA1191, USPL1, HS3ST1,
HGF, RAD1, MELTF, TGOLN2, RSPO3, SLC25A5-AS1, PALM, PODNL1, PCGEM1, ZFC3H1, GALK1, PRKCG, ZNF462, RPGR, KIFAP3, TMT1B, PLEKHJ1, ABHD8, KIF27, PNPLA4, OTUD3, TIGD4, EMP2, EP300, HS3ST3B1,
CCDC127, RFK, MRPL38, METTL5, CALR3, ABCD2, IFI6, NDUFV1, RPL29, AQP3, EAPP, MIR330, DEF6, MED25, NUDT22, IL6R, CDC123, KLHDC9, LYRM2, SEC62, HMSD, PSMD6, TMF1, PSMC3IP, FAM66B,
SLC16A9, DGKH, METTL2B, GALNT11, MATK, HTR1E, RAB24, OAT, MTFMT, EXD1, EIF3G, ALG5, PIN1, RPL3, POLR2C, CHMP5, ATM, ABLIM3, ZMYM6, CAMK4, HM13, DDX19B, PSMD3, FAM234B, WLS,
AANAT, PPAT, KDM3B, PIGF, HEXIM2, FRG1, RALGAPA1, PRKCQ, GLB1L3, CBLN2, SRGAP1, RELT, NADK2, RNF216, ENOX1, RUFY4, GOSR1, CRB2, TTC33, TNFRSF10A, NECAP2, PLPP3, YLPM1, SLC27A2, RIPOR1,
PPP2CB, SPRED2, GNAI1, TMBIM4, DPEP3, PTPN13, RGMB, ZNF525, MAP3K5, HYCC2, NHLRC1, TEN1, DAGLA, CEMIP2, STYK1, GABPB2, RUSC2, GNPDA2, INTS5, ZNF280A, NEGR1, PRPSAP1, NBPF10, ADAM28, PIERCE2,
GTPBP10, MPHOSPH6, POLR1H, ZKSCAN8, FAF2, PTPRM, CACNG7, CHGB, NEK4, ZNF805, TSC2, SHC4, SGSM3, SCAI, BTC, NRTN, PHF7, EI24, THAP6, TBC1D9B, ZNF417, B9D1, SIDT1, TTC5, DAB2,
R3HCC1, FXR1, ITGA10, ALDH5A1, ANKRD26, PTPN9, ATPAF2, GOLPH3L, SLC61A1, TOR1AIP2, ARF6, PIP5K1C, MAP4K4, KIF26B, CERCAM, ATMIN, ARF4, STEAP1, CILK1, RTN4R, TRAPPC3, FIBIN, SYS1-DBNDD2, COMMD8, KLHL27,
SCAF11, RRAGA, SCAMP1, RASGEF1C, VPS13A, MLLT3, ATAD2B, SETDB2, PRICKLE2, PRRC2C, CPEB3, PEG10, RAB21, CCDC83, PTPRU, SGCE, JDP2, PEX12, GATA6, ADAM32, YKT6, SNORD100, PRMT7, DECR1, BAK1,
INTS9, RAB18, TMTC4, CYP2R1

Experiment (factor, cell type, genome): CTCF FIBROBLASTOFPULMONARYARTERY HG19
